# GABA catabolic process

Organism: Canis lupus familiaris
Source: Gene Ontology annotations
Aspect: biological process
Evidence codes: IBA biological aspect of ancestor; IEA electronic annotation

The chemical reactions and pathways resulting in the breakdown of gamma-aminobutyric acid (GABA).

Genes annotated directly (2):
- ABAT (4-aminobutyrate aminotransferase): involved in, IBA; IEA
- ALDH5A1 (aldehyde dehydrogenase 5 family member A1): involved in, IEA; IBA

Identifier: GO:0009450
Synonyms: 4-aminobutanoate catabolic process; 4-aminobutanoate catabolism; 4-aminobutyrate catabolic process; 4-aminobutyrate catabolism; GABA catabolism; gamma-aminobutyric acid breakdown
Parent terms: is a amino acid catabolic process; is a non-proteinogenic amino acid catabolic process
